Organism: Mus musculus
Source: Alliance of Genome Resources curated wild-type expression
Aspect: anatomical structure

Genes expressed here (7):
- Col4a1 (collagen, type IV, alpha 1): (TS26, immunohistochemistry) PMID:37335379
- Ar (androgen receptor): (TS26, immunohistochemistry) PMID:37335379
- Esr1 (estrogen receptor 1 (alpha)): (TS26, immunohistochemistry) PMID:37335379
- Mmp7 (matrix metallopeptidase 7): (TS28, RNA in situ) PMID:7579699
- Wnt6 (WNT family member 6): (TS25, RNA in situ)
- Pgr (progesterone receptor): (TS26, immunohistochemistry) PMID:37335379
- E2f4 (E2F transcription factor 4): (TS28, immunohistochemistry) PMID:17383628

Structure: efferent duct of seminal vesicle
Identifier: EMAPA:18993
Parent terms: part of male reproductive system
Child terms with annotated genes: epithelial layer of efferent duct (1)
